ILshDL
Caenorhabditis elegans, WormBase anatomy annotations

Inner labial sheath

Identifier: WBbt:0004533
Parent terms: is a IL sheath cell; part of IL sensillum dorsal left; part of anterior ganglion (post)

Genes expressed here (3):
- inx-13 (Innexin): WBPaper00034741 | enriched, WBPaper00061340; WBPaper00065841
- nhr-67 (Nuclear hormone receptor family member nhr-67): WBPaper00035106
- ptr-10 (SSD domain-containing protein): WBPaper00031917 | enriched, WBPaper00061340; WBPaper00065841

Genes expressed here: enriched, WBPaper00061340 (237):
nhr-56, dis-3, ttr-31, zmp-5, C26B9.6, ifb-1, F59B2.14, ttr-51, F14D7.2, F08G12.11, F58E6.11, lgl-1, C45E5.1, pac-1, T19D12.6, T27E9.6, fmo-4, clc-2, T23B3.2, F47H4.2, Y54G2A.11, srj-38, madf-1, marc-4, nlp-57,
ifa-4, srx-76, gst-10, lron-14, kup-1, F22B7.1, fmo-2, ZK1128.7, his-48, phaf-1, ttr-18, ZK131.11, gst-35, str-169, Y38A10A.11, wrk-1, ZK896.5, bug-1, M03F8.5, Y40B10A.9, gst-5, ttr-26, ZC449.5, BE10.4, clp-10,
swt-2, mex-3, spp-19, kri-1, F20G2.3, F16F9.4, ZC84.7, ZK470.14, hgap-2, ZK546.2, T10B5.10, R09A8.5, par-3, R05G6.10, D2030.12, R03A10.5, F26D11.1, nhr-55, col-98, T25B9.12, sdz-6, acl-11, Y69H2.3, mfb-1, mca-2,
T05A7.7, pqn-83, dhs-3, ztf-1, K09H11.9, C09F5.1, lgc-33, Y22D7AL.6, atgp-2, Y20F4.4, nhr-61, vet-2, txt-17, F11E6.8, grl-1, magu-2, mup-4, suox-1, F52C9.5, dma-1, srx-18, sdz-33, F26F12.3, W03G11.4, C04A11.1,
C17G1.5, gst-28, ugt-55, C25E10.5, mab-31, T07F12.1, T19C3.4, ZK563.2, snf-3, npr-36, lfi-1, ZC412.10, hum-2, fox-1, slt-1, F13E9.11, C01F1.5, scly-1, perm-5, C54F6.12, C38C3.6, T01C8.2, C23H3.2, Y71F9AL.10, exc-1,
inx-12, cyp-29A2, fln-2, gcy-22, T23F2.3, obr-2, clp-7, magi-1, zig-8, dap-1, F33G12.6, F13H10.6, hsp-43, nhr-126, egl-38, nhr-221, sel-7, srlf-31, F09C6.11, fbxb-36, F44D12.6, fbxo-11.2, H05C05.4, clc-5, C01C10.2,
Y34B4A.4, twk-16, uig-1, gmeb-3, T03D8.6, aff-1, F54D12.2, pros-1, fbxb-24, Y110A2AL.4, ptr-22, ifa-1, faah-4, nhr-23, lact-2, exc-7, cyld-1, hot-6, gly-3, F54C8.6, C54G4.7, ZK688.7, hhat-2, cyp-33A1, gegf-1,
aqp-2, axl-1, clc-8, Y57E12AR.1, nhr-183, C49C3.15, K02G10.5, moc-6, gst-21, mnr-1, F53B3.3, srd-54, flcn-1, ttr-15, C02F12.8, fem-3, ddo-3, Y12A6A.1, mom-1, fbxb-2, best-13, zfh-2, F35H8.2, srx-74, dhsl-4,
hrg-1, T04C12.8, nlp-16, T04C12.11, C09F12.2, C43D7.4, Y54G2A.26, C06E4.2, trpa-2, C03G6.17, sra-32, syx-2, srg-23, ttr-43, ZC412.5, ZK856.7, F53E4.2, nhr-91, nex-3, R11G1.2, col-9, cepr-104.2, C09B8.8, frl-1, C49C8.8,
nhr-49, K02E10.6, ZC449.4, R01H10.4, M05B5.3, C11H1.7, exc-12, tth-1, nhr-58, F55D12.1, inx-5, flp-15

Genes expressed here: enriched, WBPaper00061340; WBPaper00065841 (59):
lipl-6 cutl-28 dbd-14 hil-7 F46G11.2 phlp-2 bed-3 F32A5.4 C26B9.3 T13C2.2 pqn-35 W09G12.10 M03E7.2 K11G9.5 lpr-1 blmp-1 dyf-4 K12G11.6 sru-27 rdy-2 srlf-1 F59F5.7 col-177 lpr-3 Y32G9B.1
cutl-24 spig-1 ptr-15 gmap-2 W07G4.8 lgc-27 C08G9.2 R08A2.5 kcc-3 ceh-31 atf-8 cdh-3 pugs-4 C11H1.9 hhat-1 F57G12.2 che-14 W06A11.1 C30F12.5 gpx-5 let-653 mam-8 Y38H6A.5 C07A9.12 C01B10.11
cutl-21 nas-13 F10E9.12 lpr-4 let-4 ltd-1 T02B11.6 lpr-6 oac-46

Genes expressed here: enriched, WBPaper00065841 (331):
ven-1, Y105C5B.5, nep-18, Y53F4B.27, F44E2.4, dhs-5, cutl-17, vap-2, chil-13, C16B8.2, best-24, B0222.5, F45E4.5, lpr-5, F15B9.11, F45D3.4, B0393.5, R02E4.3, qua-1, egl-5, C50A2.3, Y51H4A.24, dec-7, E04F6.8, Y48G1BR.1,
jud-4, linc-84, T04F3.1, igcm-3, chst-1, ceh-30, cnc-10, spig-14, ram-5, F58E6.13, col-113, ptr-18, ttr-45, ptr-20, cuti-1, ugt-31, T17H7.7, F10D11.6, C06E7.4, F56D3.1, T16G1.2, B0507.9, T05A7.1, Y105E8A.13, Y47D7A.11,
C49H3.16, hpo-36, alh-5, F55B11.4, dbd-15, grl-18, aagr-4, F54C1.6, srx-124, col-69, R03G8.3, pugs-11, col-174, K09H9.8, bli-3, col-186, atf-2, lgc-21, C34C12.6, F52F10.2, pitr-3, col-109, hmit-1.3, lips-7, ins-20,
F43G6.4, Y57G7A.11, M7.12, F09E10.1, grl-12, sqr-1, sqt-3, grd-16, col-33, ptr-1, K09C8.7, pept-2, spig-16, eat-20, ptr-4, C34C12.7, fbxb-65, cutl-9, clh-3, F36H1.11, Y48G8AL.16, F07C6.2, T19A5.3, irld-6, acs-3,
lips-3, dbd-7, H03E18.1, abcx-1, mlt-3, K07A1.13, F31D5.2, col-173, haly-1, col-105, C13B4.1, mab-3, ptr-2, ZK154.1, clhm-1, C52G5.2, R03H10.2, C30G12.4, slc-36.4, twk-1, rol-3, R03G8.1, lips-9, C10C5.3, sqt-2,
C01H6.4, K10G4.3, mlt-8, T21D12.12, M162.5, cat-1, npr-25, F17H10.2, col-48, doxa-1, C45G9.10, lon-8, ptr-16, nas-7, mboa-1, clec-197, ceh-43, Y39B6A.9, nssp-6, C18E9.9, ZK896.1, W04G3.10, col-123, clec-160, mua-3,
clc-4, T20F5.8, ZK353.2, abch-1, dbd-5, sem-2, Y37A1A.4, H10E21.4, C07E3.10, C10C5.4, C09D4.1, rabs-5, R102.11, bus-24, dhs-16, mam-5, cutl-29, spp-13, D1086.8, col-68, cpn-2, dex-1, cutl-4, R01E6.5, ZK795.6,
F18E9.4, noah-2, nssp-41, spig-18, plep-1, F56B3.2, grl-14, ttr-20, R07E5.4, F39D8.3, gmap-1, nhr-25, Y47D7A.9, C25E10.10, grl-26, fkb-7, F22B5.6, F55A12.6, F47E1.4, Y71G12B.25, cutl-20, B0361.9, hex-5, dbd-9, F32D8.7,
B0403.5, mam-1, acn-1, cpg-22, F33A8.7, W02F12.8, cutl-8, dpy-31, zipt-16, rig-4, Y43C5A.3, ugt-49, Y73B6BL.44, col-154, spi-1, R09H10.1, C33G8.2, C35A11.2, wrt-6, K02E11.15, C06G1.1, gcp-2.2, Y62H9A.12, mab-7, C11H1.5,
abu-13, spig-8, col-34, ZK809.9, cpg-7, K02G10.15, C25E10.8, Y105C5A.8, Y45F10D.14, klp-6, paqr-3, ser-7, col-89, abu-12, C05D12.1, mltn-13, F33D4.6, H14A12.5, lin-26, col-97, R05G9R.1, C02F5.14, fshr-1, Y48G8AL.12, B0222.10,
K01A6.4, tyr-5, Y106G6E.3, C31C9.7, R09E10.13, nsy-4, suro-1, nas-8, hrg-14, kcnl-3, Y4C6B.2, C06A12.19, F57F5.3, daf-6, lin-42, cdd-1, rtkn-1, T19B10.2, igcm-1, lin-46, C18D11.1, ham-2, C30G12.10, mlt-9, gmap-3,
col-111, col-61, Y41D4B.14, ZK84.1, C25F9.14, bus-10, bas-1, F47E1.2, K03H9.3, dhs-4, agmo-1, C51E3.6, Y54F10AM.6, K09H11.4, C36B7.5, ctsa-3.2, F28H7.8, ttr-30, dpy-13, cyp-29A1, Y39C12A.2, grd-12, cyk-1, dbd-17, Y37A1A.3,
C15F1.2, D1044.1, rap-3, pah-1, F01D5.6, best-1, ptr-17, cutl-11, C17G10.6, Y18H1A.9, grh-1, elf-1, dbd-8, Y46G5A.29, txdc-12.1, F46C3.6, T10H9.8, M03F4.6, ttr-59, R05D3.9, col-14, C40H1.9, C05D9.4, Y57E12B.10, T06D8.10,
ttr-32, cpg-23, nhx-9, F13D12.3, best-21, K02B12.6
